PI3-Kinase α Inhibitor 2
Homo sapiens, Probes & Drugs

Targets (5):
- MTOR (mechanistic target of rapamycin kinase): biochemical pActivity 7.31
- PIK3C2B (phosphatidylinositol-4-phosphate 3-kinase catalytic subunit type 2 beta): biochemical pActivity 6.66
- PIK3CA (phosphatidylinositol-4,5-bisphosphate 3-kinase catalytic subunit alpha): biochemical pActivity 8.04; cellular pActivity 8.1
- PIK3CB (phosphatidylinositol-4,5-bisphosphate 3-kinase catalytic subunit beta): biochemical pActivity 7.8
- PIK3CG (phosphatidylinositol-4,5-bisphosphate 3-kinase catalytic subunit gamma): biochemical pActivity 6.18
